# CD8+ T-cells, fallopian tube

Organism: Homo sapiens
Source: Human Reference Atlas ASCT+B tables
Organ: fallopian tube
References: https://doi.org/10.1016/j.celrep.2021.108978

Gene markers (1):
CD3E

Located in: lamina propria of Fallopian tube intramural segment; lamina propria of Fallopian tube isthmus; lamina propria Fallopian tube ampulla; lamina propria of Fallopian tube infundibulum; lamina propria of Fallopian tube fimbria
